# somatic transgene silencing variant WBPhenotype:0001595

Organism: Caenorhabditis elegans
Source: WormEnrichr library Phenotypes WormBase 2018
Set type: genes associated with a phenotype

Genes (103):
- AC8.6 (pseudo)
- aco-2 (putative aconitate hydratase, mitochondrial)
- cdl-1 (Histone RNA hairpin-binding protein)
- cfim-1 (Cleavage and polyadenylation specificity factor subunit 5)
- cin-4 (DNA topoisomerase-like protein cin-4)
- cpf-2 (RRM domain-containing protein)
- cpsf-2 (putative cleavage and polyadenylation specificity factor subunit 2)
- cth-2 (Putative cystathionine gamma-lyase 2)
- dcr-1 (Death-promoting deoxyribonuclease)
- ddx-15 (Pre-mRNA-splicing factor ATP-dependent RNA helicase ddx-15;RNA helicase)
- dpy-20 (Protein dumpy-20)
- drh-1 (Helicase ATP-binding domain-containing protein;RNA helicase)
- E02H1.1 (putative dimethyladenosine transferase)
- eif-2Bgamma (Translation initiation factor eIF2B subunit gamma)
- ekl-1 (Tudor domain-containing protein)
- eri-3 (Reverse transcriptase domain-containing protein)
- eri-5 (Protein kinase domain-containing protein;Tudor domain-containing protein)
- F26E4.4 (DNA-directed RNA polymerase III subunit RPC4)
- fubl-1 (K Homology domain-containing protein)
- gfl-1 (YEATS domain-containing protein)
- haf-4 (ABC-type antigen peptide transporter)
- hda-3 (Histone deacetylase)
- hrpu-2 (RRM domain-containing protein)
- idha-1 (putative isocitrate dehydrogenase)
- ima-3 (Importin subunit alpha-3)
- imb-2 (Importin N-terminal domain-containing protein)
- ints-1 (Integrator complex subunit 1 RPB2-binding domain-containing protein)
- ints-4 (Integrator complex subunit 4/Protein SIEL C-terminal Ig-like domain-containing protein)
- isw-1 (Chromatin-remodeling complex ATPase chain isw-1)
- kin-10 (Casein kinase II subunit beta)
- kle-2 (Condensin-2 complex subunit kle-2)
- let-630 (Small ribosomal subunit protein mS39)
- lin-15B (Protein lin-15B)
- lin-35 (Retinoblastoma-like protein homolog lin-35)
- lin-5 (Spindle apparatus protein lin-5)
- M03C11.3 (PH domain-containing protein)
- marc-2 (RING-CH-type domain-containing protein)
- mes-4 (Histone-lysine N-methyltransferase mes-4)
- mfap-1 (Microfibrillar-associated protein 1)
- mog-7 (GCF C-terminal domain-containing protein)
- mrg-1 (Mortality factor related protein 1)
- mrpl-24 (Large ribosomal subunit protein uL24m)
- mtk-1 (Protein kinase domain-containing protein)
- mut-15 (MUTator)
- mut-16 (MUTator)
- mut-7 (Exonuclease mut-7)
- nap-1 (Nucleosome assembly protein 1-like 1)
- ncbp-2 (Nuclear cap-binding protein subunit 2)
- ncl-1 (B box-type domain-containing protein;B-box type zinc finger protein ncl-1;RING-type E3 ubiquitin transferase)
- npp-1 (Nucleoporin Nup54 alpha-helical domain-containing protein)
- npp-16 (Nuclear pore complex protein npp-16)
- npp-9 (Nuclear Pore complex Protein)
- paa-1 (putative serine/threonine-protein phosphatase PP2A regulatory subunit)
- pop-1 (Protein pop-1)
- pqn-70 (Prion-like-(Q/N-rich)-domain-bearing protein)
- prp-17 (Pre-mRNA-processing factor 17)
- prp-21 (uncharacterized protein)
- ran-3 (Regulator of chromosome condensation)
- rba-1 (putative histone-binding protein rba-1)
- rde-1 (Piwi domain-containing protein)
- rde-4 (DRBM domain-containing protein)
- rha-2 (Putative ATP-dependent RNA helicase rha-2)
- rnp-2 (RRM domain-containing protein)
- rpl-23A.2 (Large ribosomal subunit protein uL23B)
- rsd-2 (AF-9 ANC1 homology domain-containing protein;RSD-2 domain-containing protein)
- rsp-7 (putative splicing factor, arginine/serine-rich 7)
- ruvb-1 (RuvB-like 1)
- ruvb-2 (RuvB-like 2)
- sago-1 (Piwi-like protein)
- sams-2 (pseudo)
- sams-3 (putative S-adenosylmethionine synthase 3)
- sek-3 (mitogen-activated protein kinase kinase)
- set-16 (PHD-type domain-containing protein)
- set-33 (pseudo)
- sin-3 (Paired amphipathic helix protein sin-3)
- skr-1 (Skp1-related protein)
- slc-25A42 (Mitochondrial coenzyme A transporter SLC25A42)
- smg-2 (Regulator of nonsense transcripts 1)
- smut-1 (Synthetic MUTator)
- snr-7 (putative small nuclear ribonucleoprotein G)
- spd-5 (Spindle-defective protein 5)
- T19B4.5 (uncharacterized protein)
- T23D8.3 (Protein LTV1 homolog)
- T24B8.7 (UBA domain-containing protein)
- T25G3.3 (60S ribosomal export protein NMD3)
- tceb-3 (Transcription elongation factor B polypeptide 3)
- tcer-1 (Transcription elongation regulator 1;WW domain-containing protein)
- tgs-1 (Trimethylguanosine synthase)
- uri-1 (Unconventional prefoldin RPB5 interactor)
- vha-11 (V-type proton ATPase subunit C)
- vha-3 (V-type proton ATPase 16 kDa proteolipid subunit 2/3)
- vsra-1 (Piwi domain-containing protein)
- W06E11.1 (RNB domain-containing protein)
- xpo-2 (Exportin-2;Exportin-2 C-terminal domain-containing protein)
- Y61A9LA.10 (Bms1-type G domain-containing protein)
- zfp-1 (Zinc finger protein zfp-1)
- zfp-3 (C3H1-type domain-containing protein)
- zipt-11 (Zinc transporter ZIP11)
- ZK1127.3 (EAF7 family protein)
- ZK1127.4 (Protein BCCIP homolog)
- ZK1127.5 (putative RNA 3'-terminal phosphate cyclase-like protein)
- ZK1127.6 (pseudo)
- znf-622 (C2H2-type domain-containing protein)
